# CTCF_T47D_hg19_2 (part 2 of 2)

Organism: Homo sapiens
Source: Harmonizome dataset ENCODE Transcription Factor Binding Site Profiles
Set type: transcription factor binding site profile
Association: gene-transcription factor binding site profile associations by binding of transcription factor near transcription start site of gene in cell line
Measurement: transcription factor DNA-binding by ChIP-seq

Genes, continued:
RPS23, UTP25, ELMO3, YLPM1, PLEKHA3, NDUFAF4, ARHGAP22, GGACT, EGFLAM, LTB4R2, KAT6B, HYCC1, LINC02875, EPHB6, ALDH1A2, RNF216P1, VTRNA1-2, RPS15A, BHLHE40, DNAAF2, PDS5A, EIF4G2, TMBIM1, PUS7L, EPC1,
PPP1R3B, HSP90AB1, COL13A1, DRC2, GTF2H2C_2, EPPIN, FBXO6, SOS1, PPARG, SH3BGRL3, B4GALT2, CLIP1, MCTP1, GON7, NT5C, PSMD9, ZNF34, MIR449A, SNORD95, RPL27, PCDHB9, TMEM141, H19, KHDRBS3, DFFB,
SAE1, PXYLP1, LRRC58, SLC29A3, TTC9B, MCM7, C1orf35, HOOK2, ALDH5A1, PARM1, ZC3H7B, PCDHGA6, STK4, MRPS34, ATP6V1D, KRTAP5-5, LINC00482, NDUFA1, CES2, CHRM1, TMEM158, LOC100288069, MARCHF7, TMUB1, FLNA,
GALNT16, TOM1L1, ABR, U2AF1, NLRX1, ELF5, DRC12, GRIA4, MIR3064, INTS14, SSNA1, CASP7, ARL8B, PABPC1L, ZNF555, HAPLN3, CDR2L, SLC36A1, CYCS, RPGR, CYP27B1, CASP8, LRRC59, CAAP1, IRF2BP2,
PUM2, EEF2, KIF20B, MDH2, FAM220A, ZCCHC4, TPD52L1, UBE2Q1, ALDH7A1, FJX1, GRK2, HROB, TBCA, YTHDF2, INSR, VPS37D, MBTPS2, LOC100130950, ROMO1, C4orf46, SORCS3, PCLAF, LINC02210, SNORA10, SAXO6,
SCN5A, GDF15, CUTC, FLJ33534, VTA1, AARD, PRSS35, TBC1D9B, LINC01011, GINS4, SSTR5, SNORD34, EFNB2, WWOX, CMPK2, CAMK1D, PCSK6, SARS2, NAA20, THBS1, CXCL12, HECTD3, SNRPD1, TRRAP, RPL23,
SPP1, FYB2, CC2D2B, MIR17, MIR4505, ZNF777, MIR4482, CA11, ZMAT5, H2AC11, CASKIN1, PPP6R2, MTMR6, SRGAP1, FGFR4, GATAD1, ROBO2, UCHL3, AK2, ADISSP, ATL1, NME1-NME2, SKP1, SFRP4, C6orf89,
MISO1, RPS13, ZNF737, ZFTRAF1, UCKL1, ELOB, NOC3L, SCAF11, ABCA2, SNORA53, PPY, SNHG11, BEND3, HNRNPD, ZNF525, SNORD81, THRB, DNPH1, GGTA1P, GEMIN4, MYCL, CSHL1, GRAMD2A, GEM, ITGB4,
ADAMTS17, APRT, TTLL1, RPL17-C18orf32, GLTP, ABTB3, TXN, DUSP12, ADAMTSL5, GPRIN1, CRBN, TNFRSF13C, EHBP1L1, ZC3H10, NAA50, HM13, RCOR1, PSMA7, INPP5K, TARS3, NRN1L, LHFPL2, MIR1908, HIC1, SRRM4,
USP22, EBNA1BP2, NIPAL1, SMAGP, SNORA7A, MRPL58, PYGB, OTOP2, MEGF10, DDX23, POLR3E, SNORD18A, RBM22, MIR449B, ARFRP1, GLTPD2, SLC16A9, TSSC4, ATP1B3, NRARP, NEK1, PPM1F, DOCK8-AS1, UBAC1, SORL1,
CD209, GLRX3, ELL3, LOC100128531, NABP2, GPCPD1, SNHG9, ADRM1, CALM2, ESPN, PSMB4, DMAC2L, ACVR1C, SIX5, HNRNPU, LRRC3, NAAA, QTRT1, SNORD101, SRD5A3, NCKAP1, CIAO1, SERP1, RDH5, CCN3,
MUCL1, ZNRF1, M6PR, MYLIP, THOC5, CNTN4, MUC1, SNORD96A, NETO2, AOC2, NHERF1, TUBGCP3, LRCH1, PRDM1, RBM17, COQ10A, MIR937, KIRREL3-AS3, TTLL12, RPL35, PIEZO1, USB1, SECISBP2, PRDM4, MTHFS,
MIR2277, MRPL49, MECOM, BOD1L1, ATMIN, PDK2, SLC22A23, TRABD2A, CIAO2B, COL6A4P1, GFM1, NKD2, TTC21B, KCNH4, DAGLA, MYRIP, TOX4, KRT82, ACTR1A, SLC66A1LP, ASTL, TMEM216, RASGRP1, SLC6A6, PIGL,
PPP1CC, MRAS, RBMX, EXOSC6, MET, PRRT2, FGF1, CXADR, CEP120, ARL2-SNX15, ATP5F1EP2, EEIG2, ITGA10, TFAP4, TNFRSF11A, POLR2D, TPGS2, ZNF274, ACY1, MIR3187, CUL5, STARD3, TMBIM6, LYRM9, CYP51A1,
ANKRD17, TDRD5, FAM76A, SORD, DIPK2A, USO1, PMVK, MIR3939, STX3, EI24, EIF1, FFAR1, BEND6, SIRT1, PRSS33, DUSP11, TBX2, CCT4, TMEM260, KCNF1, RUNDC1, SEMA5A, TMEM161A, ABTB2, TTC33,
DECR2, HSPE1, MAPT, SLC35A2, ADCK5, IRX2, NOM1, TIAM1, STX1A, ANKRD44, MEA1, LOC100128164, SPAG1, C1QC, ASF1B, ANKRD39, SPO11, WDR41, NOL9, PABPC4, TSPAN4, DGAT1, PTPRE, SNORD36A, ALK,
CUX1, RND3, TAF7, WNT2B, ACTR3, ADORA1, SNORA68, JADE2, MIR4291, CYTH3, OGFRL1, POU2F1, NUAK2, COL1A1, KLF5, LOC440028, KLK10, IFT22, ZNF786, SGCZ, NDUFA13, GPR142, ENOPH1, SDK1, HDAC10,
EIF3K, SLFN5, LOC100192426, ASGR1, AGRN, HLCS, DCC, CRACR2A, NDUFC2-KCTD14, RASIP1, ULBP3, SLC35B2, IRF2BPL, ATF7IP2, MARCKSL1, RRBP1, STPG2, NEK8, HOMER3, ANKAR, HAS3, TMCO6, PYGO2, IMP4, NIPSNAP2,
PRKCZ, CHRNE, ACTR3C, LOC284294, CYB561D1, TMCC3, PSMB2, HNRNPA2B1, NPPC, STRA13, CST9, LINC00466, ELL2, MORF4L2, ENDOV, TUBB4B, IL17D, PRKAB2, ARL3, KATNBL1, F2R, ZNHIT6, WDR73, H3-3A, NIP7,
FGF8, HNRNPAB, WSCD2, SSBP3, COL12A1, BAMBI, CABLES2, GPER1, MC5R, SCARNA12, LOC729609, SLC30A1, SPTB, CEP95, ATAD2B, SIGLECL1, WWC1, PIERCE1, SNRPG, LOC286190, LOC100294362, RNF152, TCAM1P, ARHGAP42, SNORD16,
ZNF611, CPSF1, CCND1, IER2, CHN2, ZC3H7A, PSMF1, EMD, AJM1, CNTFR, CSMD3, MYL6B, N4BP3, GMNN, TMEM63A, HBEGF, RPL8, TRIM28, IKZF3, ZNF462, ADORA2B, COL9A2, CFAP57, H2AC6, KIRREL1,
TMPRSS13, MIR614, RAG1, PRDM16, PCDH1, RAI1, DUSP13B, RBM15B, TPRA1, LRIG2, GPN3, SNORA17A, PPL, ZBBX, GLUL, MAP4K1, LOC284950, SERGEF, USP21, IDE, DIPK1A, UBTD2, OXTR, ESS2, PDRG1,
DOP1A, DLL1, SLC37A2, KCNT1, COXFA4L3, FDFT1, STX16-NPEPL1, B4GALT4, TRAPPC5, YAF2, SYS1-DBNDD2, RTN4RL1, RAC3, BOLA3-DT, MICAL3, COXFA4, APOD, PPP5C, RPL37, RPL13, FAM201A, MIR17HG, RAB14, RPS24, CSF3,
FAM167A, BLID, RPL18, DYNLL2, COL23A1, MIR153-1, NDUFAF3, CRELD1, PRND, CITED4, GALT, MFAP3L, PPP1CB, CCN1, RADIL, IVNS1ABP, RNF216, ZSWIM6, RBM10, GNG5, BAIAP2, NDUFAF8, TIGD2, ODR4, MAFA,
TSSK6, ZBTB33, POU2AF3, SPTSSB, LOC728743, SRSF8, ALG5, MIR4672, FAM222B, CYP20A1, SLC25A19, TYW1, SEMA3F, TMEM106B, ARL4A, CHRNA7, DACT3, SOX18, COMMD2, PITPNC1, MIR4540, NTMT1, SMCO4, GYS1, POLR2C,
RILP, DUSP1, AMIGO2, EHD4, THEM4, ZNF703, ERMP1, MTF1, RSKR, LOC100507564, CEBPE, HBG1, CCDC88C, JAK2, CAPN1, UTP6, ATP5MJ, ATP5F1D, FAXC, ANTXR1, NR6A1, ITLN2, SNORA70, ZNF251, TENT5A,
IL1RAPL2, LOC644838, PHF23, TBC1D1, SYNRG, AGO1, LOC100132111, SNORA37, MIR142, CGNL1, GLCE, STOML1, LUC7L2, KCNB1, HIPK2, DNAAF3, PPIL6, CENPS, SLC38A10, FAM3C, FLNB, UQCR11, LMOD3, IL27, FAM156A,
NDUFAB1, CCDC175, SNORD18B, YTHDF1, NIPBL, SDHA, LRRC34, CHD1L, CREBBP, MRM1, MIR4769, TAF15, LINC00240, PRSS50, DUSP14, MIR1238, MEGF11, TEN1, KCNK13, SLC30A5, HIF1AN, LINC01550, CALB2, TEDC1, ZNF114,
ARRB2, MIR3153, ACTL10, KAT2B, RNF215, RERG, ALG13, CDRT15P3, MARCKS, GRIK4, WDR87, INTS7, RPP40, TCEA2, LMTK2, RRS1, ELAPOR1, CCDC59, GH1, SPRYD7, DHX34, VPS36, MIR93, COL8A2, SNORD21,
TEX55, TRPC4AP, MELTF-AS1, MCFD2, WAPL, AMFR, TRAM1, TSHR, MIR3913-2, EMC8, PLEKHG2, ARSA, HOXB5, KCTD12, SNORD38B, ANKH, QRFP, MYRF, RHOT1, MYOCD, RASGEF1A, RNASET2, GTF2H2C, HCRT, USP25,
POMK, WFDC2, CDK9, FKBP3, SPOCK1, SLC33A2, RPL39L, KLHDC9, HDAC7, TINCR, KCNG3, DHRS4-AS1, RPRD1A, FLRT2, THBD, SLC9A7, MAN2A2, POLR2L, ZBTB7B, GADD45A, BST2, PPP1R3C, MGAT5B, PAQR4, FAM89B,
CRY1, SLC35B1, CDS2, A2ML1, RBM24, GABARAP, ZNF706, AFTPH, RGPD5, FAM194C, ACSL3, CEACAM3, UBE2G2, MAFB, DENR, ZNRF2, GINM1, MTDH, YBX1, SNORD88B, PRP4K, TRAPPC4, TXNIP, SAMD11, SVIL,
ACTB, NHEJ1, RGMA, MIR4531, PLA2G4D, TRAF4, CREBZF, SLC52A3, JTB, CLDN15, BYSL, APOA1, STYK1, RGPD8, LMO1, DDX47, HRAS, MAML2, FAM177B, AXIN1, CBL, MAP4K2, JADE3, PPP1R9A, CTBP2,
NDUFB4, AP1S2, NAE1, VPS13C, API5, AAMDC, ADCY1, LOC730101, EIF5B, H2BC21, GDI2, SPATA20, SNORD18C, PAK6, LOC100505622, KCTD15, SLC5A5, IPO9, ITGBL1, ELOVL2, NSG2, HCN3, INHBE, LOC100190940, SPEF2,
HACD1, ABT1, PRDX2, PTMS, SNORD48, PRSS36, TPTEP1, RPL3, NCEH1, MIR1322, HOXA10-HOXA9, TEN1-CDK3, CLUL1, IFITM1, ERO1A, FLVCR2, BBS12, CCPG1, MIR152, HTR1A, SFN, AARS2, BMP4, ATP6V1F, ATF4,
OSGIN1, RAB13, SDHD, INKA1, FAM167B, PLCL1, PAGR1, HSPA4L, PAFAH2, FANCM, NAP1L1, ORC6, SDF2L1, SUOX, ISYNA1, CYBA, DMAC2, TRIB1, TCHP, SMPD2, SHROOM1, SNORD119, MIR4709, ZRANB2, DLG5,
RPS5, PXDN, SERHL2, MTMR9, LOXHD1, STK32B, OCIAD2, MIR4513, ZBTB16, DDAH1, DDX46, P2RY11, SNORA66, PRMT3, ZPBP, C15orf40, SPATS2, USF2, MIR3158-1, PSD3, ATF7IP, NCF4, INSRR, MCF2L-AS1, METTL25B,
ZGRF1, STAMBPL1, RESF1, GSTP1, PIGH, RPL17, LIN7B, SCAMP1, PRICKLE3, CXorf58, SDK2, DLX2, GATM, SPPL2B, SNORD36C, PCOTH, ZNF282, SPEF1, IFI35, CBLN1, LPGAT1, UBL5, LINC02908, FAM50B, MYO1B,
MIR589, PHF7, SNORD38A, RSPH6A, RPP14, RNF24, BACE1, LINC02870, SNORD36B, H2AC4, POLR3H, FTSJ3, BAZ2A, MRPL42, LOC100507501, SEC24B-AS1, POC1B-GALNT4, DHX35, NDUFA11, ADRA2C, NAXD, SLCO4C1, LGI4, PLXNB3, LOC100132356,
ADAMTS16, NPY1R, BIRC7, ITGB3, NFKB2, SIRT5, TDRD3, ZNF778, SCGB2A2, SLC2A4, CMTM4, CHMP4C, TMED3, PILRA, MIR22, GPAT4, SNORD50A, MND1, RPL26, DECR1, DHRS4, MMP14, MZT2B, RPLP2, NPR3,
SNORD24, PVRIG, ITM2B, NR2F1, BLTP3A, THRA, JKAMP, CKB, CDK5RAP3, NCOA3, PRKCQ, TEX264, LOC100132352, STIP1, STEAP3, GPX1, MIR3652, NDUFS6, SPCS1, KRT8P41, LOC285847, TNFRSF12A, FAM171A1, SLC44A1, IGFBP6,
TMPRSS9, SETD7, CSRNP1, JUND, CETN4P, LRRC8C-DT, LOC644961, MIX23, LOC100288181, NSUN4, PCDHB13, LOC642236, DPAGT1, TIMM10, FOXD2, MCIDAS, ZNF747, MED23, TMEM51-AS1, ELK4, PLEKHJ1, PSMA5, SNORA33, SLC25A1, TFAM,
SARAF, GPX4, TMED2, COIL, PRPF40B, ADAP1, PSTK, WNT5A, SGPL1, IL40, LOC283194, LOC284080, OPN5, CDK20, TTLL4, SBDS, ROM1, PSMD8, GSTO2, HPX, LRP4, SNRPB, FAM217B, ZFX, MARK2,
KCNE1, MLLT11, PUDP, OS9, MAPK14, EIF2S3, RXFP3, KCNH8, PRPH, ALDH3A2, EIF3B, HEXIM2, IL6, FAM131C, P4HA1, FTCDNL1, CEBPA, ESRRA, B3GALT4, LRRC71, ASB6, ARRDC3, POP7, MIPEP, ZNF3,
P4HTM, NDUFB3, SNX3, SNRPD2, MUS81, MAST1, RPL38, UBFD1, PCDHGA7, MYO1H, APBB2, SGSM2, SLC60A2, BCO2, RASEF, RPL36A-HNRNPH2, NOL7, DOC2GP, MIR3960, GPR3, MIR4440, SOST, DNAJC22, ARHGDIA, ATL2,
RPL35A, MAGIX, AZIN1, DLK2, TMEM116, EEF1A1, KIF1B, RPS21, ARHGEF17, TTC3, BAG2, SLC44A3, DKK2, ELOVL7, YWHAG, RDH10, PRELID1, SLC27A4, SLC5A10, CDKN2A, LINGO1, HNF1A-AS1, PTGR1, PTDSS2, CEACAM8,
FNDC5, CACNA2D1, LOC283335, SNHG1, EEF1A2, LHFPL6, CD300LB, LAGE3, BARX2, ANKRD36, PRMT2IP, GRPR, RRP9, TIMCC, MAFG-AS1, PDCD5, ATP6V0D1, CNOT11, ALG10B, SRBD1, PTPRS, PFKFB4, TPT1, FAM171A2, SNORD26,
LIX1, VIRMA, RPS14, GRAMD1C, CENPO, C9orf50, MORN3, CD300LG, AAAS, LPA, GADD45B, RNF141, PTH2, SRP9, HPCA, EIF1B, DRAM1, SNORA21, ODAD1, MIR4323, SYTL2, SYCP2, SLC25A6, MS4A6E, USP13,
SUGCT, LLGL2, SNORA78, SH3RF3, CTSA, MIR1245B, MTSS1, NDUFB6, SYT12, LIMK2, SAA3P, IRF8, ZNF829, SEC61B, ATP5MC3, ZNF219, HAX1, PLXDC1, PARL, CHST13, SQOR, ASB8, JAGN1, GNB1L, NFE2L2,
PSMD1, RBM45, STC2, LOC100507373, MRPS12, G3BP1, SLCO3A1, MAN2B1, NTRK2, AP4E1, FERMT1, DYRK2, IQGAP2, DHX8, UBE2Q2P1, SYCP2L, USP2, TUFM, LINC00612, ANKLE1, WNK1, SNORD52, COL20A1, KCNK15, UCHL5,
DBIL5P, PTPRU, H2AC20, DIRC3, SNORD32A, CDKN2B, BCL6B, TMEM92, ACSS2, CLDN1, EPPIN-WFDC6, ZNF639, IL6R, NCOA5, MEGF8, ESYT1, PRICKLE1, CDK2AP1, SRSF10, DCLRE1B, ATG101, CYS1, ATP7A, RINT1, PARP3,
ERMN, NPM1, GSTO1, ATP8B2, TMEM82, ANK3, PPP2CB, SCN2A, CRPPA, FKBP7, SNORD47, NCOA2, PTBP3, SLC26A5, LMNB1, DHRS4L1, PGBD2, NPR1, MFF, C1orf210, SMARCD1, COXFA4L2, PHLPP1, TNFRSF21, DUSP9,
KLC2, DGCR2, ZSCAN20, RBM48, UBE3D, GCH1, ANO1, LSM7, GUSBP4, CTNNA3, CREG2, MIR770, KIF26B, SPAG4, WDR38, LGR6, MYCNOS, SLIT3, ST6GAL1, CGB1, TATDN1, LRATD2, PITPNA, SYNE2, PCDHB6,
GPX8, CFAP157, PAG1, NDST3, YARS1, PLK2, CATSPERD, EIF3I, ELAVL3, ANKRD20A2P, ALKAL2, ZNF582, ATP6V0CP3, COQ2, GAS1, PCDHB12, CCDC6, MRPL41, MAPK1IP1L, MAP1LC3C, FXYD7, L2HGDH, ROR1, HRK, CLASP2,
PPIF, RRAD, TCEAL1, STK17A, CHPF, TNIK, C1QL4, DPP9, CES3, TEX261, SLC25A5, GATA6, H2AC12, TUBA1B, ISG20L2, LRFN2, LOC150776, PANK2, CACHD1, CLCF1, MAN1C1, ELFN1, NRP1, SNORD30, FOXS1,
HNRNPLL, ADGRB3, CFAP410, ZNF544, MYO1D, CRTC3, HNRNPH1, RPS6KA5, HECTD2, ACTG1, CT45A6, MORC2-AS1, SMG7-AS1, RGL1, NR4A1, LRP11, UBE2E3, ALKBH8, VPS35L, TXNDC9, CEBPD, SLC38A1, RFPL3, INTS15, MED20,
GNPTAB, NMB, ALG2, ADGRG6, MRPL36, MIR3158-2, SRSF3, MIR375, DTD1, SH3GLB1, RORC, CCDC144A, ECI1, SH3PXD2A, SF3B5, UNKL, ICAM1, TPM4, CD274, CRYBB2P1, PARP10, CYC1, ARID2, SPRR1B, COX8A,
SNORD72, SLC25A37, TRIM58, MRPL23, TP53, CA2, RAB24, SMIM5, KRT19, FAM47E-STBD1, FHOD3, FUT8, ESCO1, PHLDA1, RNF126, AASDHPPT, CREM, FGF9, DENND5B, CCDC39, OAZ1, HMGB2, MIR126, LOC113230, MAZ,
SORCS2, SNORD55, RUFY4, HOXC10, RP9, TAF12, B3GAT2, PCDHB16, MPLKIP, ZNF250, MRPL38, RAMP1, LOC100506474, RPL7A, AJAP1, GALNT14, CCDC73, DNAAF1, AAA1, TMEM127, LIF, SMNDC1, HAPLN1, RBM8A, PPP1CA,
SNORD58A, MCF2L, PRELID2, HYCC2, SNORD46, APPL2, BTF3, TMEM230, ZGPAT, MIR5047, RAB32, PGCKA1, PCSK7, ANKRD46, GLIPR1L1, STK10, SNORA65, MT1IP, TERC, TRIB2, AGAP3, FA2H, NOL3, YBEY, ELAPOR2,
MIR3155A, FLJ45513, SNORA26, TMEM167B, DVL1, NHLRC1, DEF8, SNORD69, MIR4739, CLU, BAK1, SLC26A2, NECTIN2, POM121L2, ADCY5, RPL34, MMAA, CENPL, HBQ1, MESP1, SERPINE2, EIF2B5, SNORD15B, ERLIN2, IPO13,
AQP3, DUSP10, POLR2J4, SNORD37, YJEFN3, DPH1, SPAG9, DPYSL5, NFKBIL1, C3orf80, STK3, DCTN1, YARS2, LOC154761, PPFIA1, HSPD1, ANKRD31, ANKRD52, BACH2, TIPARP, SPG7, ATM, ZNF616, COG8, CDC37,
MARS1, PRDX5, SNORA71E, MCCD1, PTH2R, TRIOBP, PXK, SPICE1, CISD3, ATG13, RGCC, CRKL, LTBP2, MUCL3, VAV2, SNORD10, DHRS13, RABGGTA, H6PD, RPL28, FGF18, B4GALNT1, STEAP2, MYL6, FLRT3,
MAF, PSTPIP2, NOP53, CARNMT1, MACROH2A1, TRIM17, PTMA, WDR25, TUBGCP2, CYB5D1, COLCA1, SMTN, PTTG1IP, NMUR1, FNDC8, CLPB, MIR3188, KCTD6, LHX4, DYRK1B, UCN, TOR2A, WDR70, MIR4754, LINC00475,
PNPLA4, PTP4A2, KBTBD3, DPP3, PARK7, CHST15, PARP6, PLCB3, TMEM267, C1RL-AS1, TYSND1, ASIC1, LINC00472, ZNF341, HERC5, RBBP5, SNORD31, TMEM134, STYXL1, MIR1181, NPPA-AS1, INIP, LOC100506368, SEC14L1, FXR1,
MKNK2, MIR3654, PREP, DEFB121, ZFP36L1, AFDN-DT, MIF4GD, MIR3684, MLLT1, NUDT15, ZSWIM7, P2RY2, NCOR2, LAMC2, CBLC, RARS1, TK1, EPHA1, VSIR, MIR193A, CDC42SE1, RPS16, ALCAM, MPC2, CLTB,
GUSBP2, AQR, UNC5B, ANXA5, CCDC66, KLHDC8B, CCDC124, BTBD17, C1orf115, INSL6, SFXN2, TBX6, FDXACB1, SNORD68, ISY1-RAB43, LPCAT3, RBMS3, SMPDL3A, KLHL22, MIR3196, MDP1, SLC12A2, ZNF593, CCDC127, SAMD1,
CIB1, EXT2, SNORD115-48, SRM, CENPS-CORT, RTN4R, SCNN1B, WRNIP1, UXT, SMPD4, KITLG, H2AX, BNIP1, MIR3197, PTPRK, CDC14B, RND2, CCL27, C1orf52, EOGT, CHP1, ATP5F1E, H2BC12, CCS, SGMS2,
TMEM229B, PTPRT, LOC283731, MMP10, TMEM131L, CRYZ, VKORC1, ZBTB39, COX7C, MIR2861, ZDHHC8, HBA1, BCAR3, NEDD4, CYREN, ZNF383, ACKR3, TP53BP1, ZAR1L, RTL10, JUP, NALF1, TRAPPC12, TMEM185B, SUFU,
SLC4A8, CNNM2, STXBP3, C1RL, MRPL18, ZNF503-AS2, ACTL6A, TIMP1, PARP1, SPIN1, TASOR2, KMT5B, CDK13, HINT3, RPL36A, ACE, NOL11, DPYSL3, ATN1, SYT8, ACBD4, RAB3IP, H2AC21, DBNDD1, PDGFC,
CBX3, FHIP2A, LOC728084, CBX2, TMEM221, NUDT19, RNF7, CCDC97, ZNF763, ANKRD18A, GAPVD1, SLC35C1, IDH1, MINDY1, GLRA2, SNORD58B, LONP1, YPEL5, AUP1, GH2, MIR636, NTRK1, SERF2-C15ORF63, HYPK, NME3,
RPL11, NDUFA6, CDK17, SPDL1, TRMT112, NME4, PEX7, LOC440700, TESMIN, SLC25A15, MYDGF, RPSA, HSD17B6, RGMB, TIPARP-AS1, EXTL3, SLC39A13, RIGI, ZNF354A, GSTA4, ARMC12, DIRAS2, RABL6, DDIT4, JMJD6,
POLR2H, SLC14A1, PPA2, TOMM7, NCOR1, MIR425, COX5B, DTX4, SNORD29, KPTN, TPMT, ING5, PRR16, KDM7A, MIR675, SLC25A29, GDAP1L1, AJUBA, TMEM114, ZYX, SPRY4, BICD2, RPS3A, SNORD124, AHCYL1,
TSEN2, ARHGEF12, ANKRD63, RBM4B, LOC440117, NCOA4, LOC100287042, PRKAB1, TSEN34, SNORD25, H2BC8, SLC25A48, S100PBP, APOBEC3B, SHB, EME2, ABCA3, ZMYND10, VPS4A, BTG1, FXR2, ZNF25, GUCY1A2, ABI1, MGC72080,
NCALD, SAMD5, NDUFC2, ADRA2B, TSFM, NDUFA8, RSAD1, HBE1, ABHD14B, KLF16, NOTUM, LPIN3, DYNC1LI2, TLL2, NEK5, LCTL, SLC26A4, PCBP1, FNTB, U2AF2, ABCA17P, AKAP1, THAP11, FAF2, EIF2B4,
SCAND1, BMP1, SNUPN, NEMF, BTG2, TFAP2C, TRIM13, BATF2, SLC6A2, LOC100130705, RO60, GGT7, TMEM121, DTWD2, AFAP1L2, NADSYN1, CPED1, PNMT, MIR3687-1, CARMIL1, SAMD4B, RASD1, PIGP, MIR3190, MIR4761,
NAA38, CYRIB, TP53I11, MIR3656, SYS1, CENPB, DYRK3, MIR3925, PTPRCAP, YKT6, HSBP1, CFD, SSR3, TRIR, HNRNPDL, UBE2L6, AP5S1, ZNF580, FAM133B, TYW1B, PRR14, SPSB2, LPXN, RPP25L, PLRG1,
LOC100507140, KIF21A, NDUFA2, LOC646862, ARL2, TOMM20L, FAM66B, LIG3, PDGFRA, OR4S1, ABHD17C, THBS3, DNPEP, GNAI1, SOCS2, PELI1, EDN1, APBA3, LRRC37A3, ARV1, APOA5, CKS2, EHD2, POU2F3, PABPC1,
DOCK5, RPS15, SUGT1, GET3, H1-2, TMEM250, SLC9A4, IQCE, FIS1, PDCD2, HIGD2A, ZNF594, FBXO11, BNIP3L, POLDIP3, DDX5, LOC100268168, SLIRP, TMEM240, FSTL4, DNAJC9-AS1, FBXO4, EIF4EBP1, LOXL1, NFS1,
MIR4767, OVCA2, MAPKBP1, TMEM234, SNAR-C4, LOC284837, PCNA-AS1, C1orf56, GABRA5, RPL30, POLM, PTK6, KIZ, LOC100131655, TOMM6, LRRC8C, ACSM1, MIR100HG, TMEM102, TMEM60, CEMIP, TYRO3, PCNP, RALB, SNORD138,
POC1B, TRMT2A, ANKRD18B, MIR3655, KIAA1549, PTK2, NPTXR, TM7SF3, ADAMTS15, ALG10, SELL, FAM162A, ITGA1, ZNF746, DRC8, COX7B, LOC63930, PCBD2, B4GALT6, MAP3K4, MIR106B, GTPBP4, POGLUT2, PTPRM, ZNF576,
B3GLCT, ZNF702P, GPR157, GLO1, CBLL1, CCDC142, TRIM5, LAMC3, APP, TIMM22, USP15, GALK1, MMP16, NFKBIA, HDAC5, CRH, CCDC90B, INTS1, IRS1, JUN, LOC439994, MMD2, PLEKHA5, UBC, FXYD3,
GHR, FBXW5, MIR548Q, GDPGP1, MIR638, LOC100505549, SLC16A14, SEM1, MFSD11, ABCB8, DLX3, MIR3913-1, CBX4, C12orf42, SLC4A9, C9orf40, NRTN, ANGEL1, HCN1, TMEM179B, RRM2, SNAI1, PTPN9, NUP210, DCUN1D5,
B2M, HS1BP3, SNORA64, METTL25, ZNF425, BACC1, RBBP6, MIR26A1, TBC1D14, MB, BOD1, ERBIN
